Organism: Homo sapiens
Source: miEAA, miRTarBase mature

microRNAs (28):
- hsa-miR-1248
- hsa-miR-132-3p
- hsa-miR-193a-3p
- hsa-miR-193b-3p
- hsa-miR-2682-3p
- hsa-miR-3176
- hsa-miR-3667-3p
- hsa-miR-3922-3p
- hsa-miR-4287
- hsa-miR-4635
- hsa-miR-4685-3p
- hsa-miR-4691-5p
- hsa-miR-4738-3p
- hsa-miR-4757-5p
- hsa-miR-5088-3p
- hsa-miR-510-3p
- hsa-miR-526b-5p
- hsa-miR-617
- hsa-miR-6505-3p
- hsa-miR-660-5p
- hsa-miR-6744-3p
- hsa-miR-6749-3p
- hsa-miR-6781-3p
- hsa-miR-6792-3p
- hsa-miR-6865-3p
- hsa-miR-6878-3p
- hsa-miR-892b
- hsa-miR-934

microRNA set: FAM221B
